# Transport of nucleosides and free purine and pyrimidine bases across the plasma membrane

Organism: Homo sapiens
Source: Harmonizome dataset Reactome Pathways
Set type: pathway
Association: protein-pathway associations from curated pathways
Measurement: association by literature curation

Genes (7):
- SLC28A1 (solute carrier family 28 member 1)
- SLC28A2 (solute carrier family 28 member 2)
- SLC28A3 (solute carrier family 28 member 3)
- SLC29A1 (solute carrier family 29 member 1 (Augustine blood group))
- SLC29A2 (solute carrier family 29 member 2)
- SLC29A3 (solute carrier family 29 member 3)
- SLC29A4 (solute carrier family 29 member 4)

Link: http://www.reactome.org/PathwayBrowser/#/R-HSA-83936
